Organism: Canis lupus familiaris
Source: Gene Ontology annotations
Aspect: biological process
Evidence codes: IEA electronic annotation

Genes annotated directly (1):
- HDAC1 (histone deacetylase 1): involved in, IEA

GO term: fungiform papilla formation
The developmental process pertaining to the initial formation of a spongiform papilla from unspecified parts. The fungiform papilla is a mushroom-shaped papilla of the tongue.
Identifier: GO:0061198
Parent terms: is a anatomical structure formation involved in morphogenesis; part of fungiform papilla morphogenesis
